# somite (part 2 of 2)

Organism: Mus musculus
Source: Alliance of Genome Resources curated wild-type expression
Aspect: anatomical structure
Further genes annotated only to more specific terms: 447

Genes expressed here, continued:
- Mecp2: (TS13, RNA in situ) PMID:15780747
- Med28 (mediator complex subunit 28): (TS13, RNA in situ) PMID:26445504; (TS17, RNA in situ) PMID:26445504; 3 more
- Mef2a: (TS19, immunohistochemistry) PMID:8817457; (TS15, immunohistochemistry) PMID:8817457; 1 more
- Mef2c (myocyte enhancer factor 2C): (TS13, immunohistochemistry) PMID:8817457; (TS15, immunohistochemistry) PMID:8817457; 6 more
- Mef2d: (TS17, RNA in situ) PMID:8026334; (TS17, immunohistochemistry) PMID:8817457; 4 more
- Meg3: (TS15, knock-in reporter) PMID:9626496; (TS17, knock-in reporter) PMID:9626496; 2 more
- Megf8: (TS17, RNA in situ) PMID:24052814; (TS13, RNA in situ) PMID:24052814; 1 more
- Meis1: (TS17, RNA in situ) PMID:26238476; (TS17, RNA in situ) PMID:24146773; 2 more
- Meis2 (Meis homeobox 2): (TS15, RNA in situ) PMID:24146773; (TS12, RNA in situ) PMID:9337137; 7 more
- Meox1 (mesenchyme homeobox 1): (TS14, RNA in situ) PMID:7588063; (TS14, immunohistochemistry) PMID:7734393; 24 more
- Meox2: (TS15, RNA in situ) PMID:24038871; (TS15, RNA in situ) PMID:24146773; 8 more
- Mesp2: (TS12, RNA in situ) PMID:17537796; (TS17, RNA in situ) PMID:14745966
- Met: (TS21, RNA in situ) PMID:8408200; (TS12, RNA in situ) PMID:8631159; 3 more
- Mga: (TS13, knock-in reporter) PMID:29066359; (TS17, RT-PCR) PMID:20129917; 1 more
- Mia3: (TS19, RNA in situ) PMID:15183315; (TS18, RNA in situ) PMID:15183315; 1 more
- Mib1: (TS15, RNA in situ) PMID:15824097; (TS17, RNA in situ) PMID:15824097
- Mid1: (TS15, RT-PCR) PMID:24038871
- Mid2: (TS17, RNA in situ) PMID:26788540
- Mif: (TS15, RNA in situ) PMID:10473131; (TS17, RNA in situ) PMID:10473131; 1 more
- Mir103-1: (TS17, RNA in situ) PMID:20558326; (TS15, RNA in situ) PMID:20558326
- Mir103-2: (TS15, RNA in situ) PMID:20558326; (TS17, RNA in situ) PMID:20558326
- Mir107: (TS15, RNA in situ) PMID:20558326; (TS17, RNA in situ) PMID:20558326
- Mir130a: (TS15, RNA in situ) PMID:20558326; (TS17, RNA in situ) PMID:20558326
- Mir130b (microRNA 130b): (TS17, RNA in situ) PMID:20558326; (TS15, RNA in situ) PMID:20558326
- Mir1a-1: (TS15, RNA in situ) PMID:24449834; (TS15, RNA in situ) PMID:16369549
- Mir1a-2 (microRNA 1a-2): (TS15, RNA in situ) PMID:16369549; (TS15, RNA in situ) PMID:24449834
- Mir206: (TS15, RNA in situ) PMID:16369549
- Mir214: (TS15, RNA in situ) PMID:19818710; (TS17, RNA in situ) PMID:20534588
- Mir27b: (TS17, RNA in situ) PMID:19666532
- Mir3099: (TS19, RNA in situ) PMID:21466694; (TS15, RNA in situ) PMID:21466694
- Mir34a: (TS15, RNA in situ) PMID:20558326
- Mir503hg: (TS15, RNA in situ) PMID:31784461; (TS17, RNA in situ) PMID:31784461
- Mirg: (TS19, RNA in situ) PMID:22033866
- Mkx: (TS15, RNA in situ) PMID:16824806; (TS18, RNA in situ) PMID:16824806; 5 more
- Mllt3: (TS13, knock-in reporter) PMID:19000783; (TS12, knock-in reporter) PMID:19000783
- Mmp17: (TS13, knock-in reporter) PMID:28926609; (TS15, knock-in reporter) PMID:28926609
- Mmp9: (TS15, RT-PCR) PMID:24038871
- Mmut: (TS19, RNA in situ) PMID:23022071
- Mnd1: (TS17, RNA in situ) PMID:26238476
- Mogat2: (TS13, RNA in situ) PMID:17683524
- Mrln: (TS19, RNA in situ) PMID:28091529
- Msc: (TS19, RNA in situ) PMID:25220152
- Mstn: (TS17, RNA in situ) PMID:9139826; (TS15, RNA in situ) PMID:9139826
- Mtf2: (TS14, RNA in situ) PMID:17266133; (TS13, RNA in situ) PMID:17266133
- Mthfd1l: (TS15, RNA in situ) PMID:19948730; (TS19, RNA in situ) PMID:19948730; 3 more
- Mthfd2l: (TS19, RNA in situ) PMID:24733394
- Mturn: (TS12, RNA in situ) PMID:22008794; (TS13, RNA in situ) PMID:22008794
- Mustn1 (musculoskeletal, embryonic nuclear protein 1): (TS17, RNA in situ) PMID:19410023; (TS17, RNA in situ) PMID:20130207; 2 more
- Myc: (TS20, RNA in situ) PMID:2911736
- Mycn: (TS15, knock-in reporter) PMID:24397388; (TS19, RNA in situ) PMID:11756639; 4 more
- Myf5 (myogenic factor 5): (TS16, RNA in situ) PMID:9808779; (TS16, RNA in situ) PMID:19712265; 46 more
- Myf6: (TS15, RNA in situ) PMID:12204280; (TS15, RNA in situ) PMID:9268580; 4 more
- Myh3: (TS16, RNA in situ) PMID:9808779; (TS15, RNA in situ) PMID:2211821
- Myh6: (TS19, RNA in situ) PMID:2552320; (TS17, RNA in situ) PMID:2552320; 1 more
- Myh7: (TS17, RNA in situ) PMID:2552320; (TS17, RNA in situ) PMID:25172430; 5 more
- Myh7b: (TS20, RNA in situ) PMID:22422726; (TS20, RNA in situ) PMID:19922871; 1 more
- Myh8: (TS15, RNA in situ) PMID:2211821
- Myl1: (TS15, RNA in situ) PMID:11884037; (TS15, RNA in situ) PMID:2211821
- Myl2: (TS17, RNA in situ) PMID:11418590
- Myl3: (TS19, RNA in situ) PMID:25172430; (TS17, RNA in situ) PMID:25172430
- Myl4: (TS17, RNA in situ) PMID:26238476; (TS15, RNA in situ) PMID:2211821; 1 more
- Mymk: (TS15, RNA in situ) PMID:23868259; (TS19, RNA in situ) PMID:40959964
- Mymx: (TS19, immunohistochemistry) PMID:40959964; (TS19, RNA in situ) PMID:40959964
- Myo10: (TS15, knock-in reporter) PMID:30679680
- Myocd: (TS15, knock-in reporter) PMID:25174608
- Myod1: (TS15, western) PMID:25329411; (TS17, RNA in situ) PMID:18367555; 21 more
- Myog (myogenin): (TS17, knock-in reporter) PMID:33602287; (TS14, RNA in situ) PMID:2552320; 39 more
- Myom1 (myomesin 1): (TS17, RT-PCR) PMID:18177667; (TS20, RT-PCR) PMID:18177667
- Myom2: (TS20, RT-PCR) PMID:18177667; (TS17, RT-PCR) PMID:18177667
- Myom3 (myomesin family, member 3): (TS20, RT-PCR) PMID:18177667; (TS22, western) PMID:18177667; 1 more
- Myot: (TS18, RNA in situ) PMID:11335118; (TS16, immunohistochemistry) PMID:11335118; 1 more
- Nav1: (TS21, RNA in situ) PMID:15797708
- Nav2: (TS13, RNA in situ) PMID:15158073
- Nbea (neurobeachin): (TS19, RNA in situ) PMID:19482073
- Nbl1: (TS17, RNA in situ) PMID:9831647; (TS15, RNA in situ) PMID:9831647; 1 more
- Ncam1: (TS13, immunohistochemistry) PMID:8176756; (TS15, RNA in situ) PMID:1421527; 5 more
- Nck1: (TS13, knock-in reporter) PMID:12808099
- Nck2: (TS13, knock-in reporter) PMID:12808099
- Ncoa1: (TS15, RNA in situ) PMID:9708794; (TS21, RNA in situ) PMID:9708794
- Ncor1 (nuclear receptor co-repressor 1): (TS17, western) PMID:20129917
- Ncor2: (TS19, RNA in situ) PMID:24146773; (TS15, RNA in situ) PMID:24146773; 1 more
- Ndn: (TS19, RNA in situ) PMID:24146773; (TS15, RNA in situ) PMID:24146773; 2 more
- Ndrg1: (TS17, RNA in situ) PMID:10581191; (TS17, RNA in situ) PMID:24788519; 2 more
- Ndrg2: (TS20, RNA in situ) PMID:22819676; (TS17, RNA in situ) PMID:10581191; 7 more
- Ndrg3: (TS17, RNA in situ) PMID:10581191
- Nefm: (TS16, immunohistochemistry) PMID:9690473
- Nell2: (TS18, RNA in situ) PMID:33497014
- Nes: (TS12, immunohistochemistry) PMID:8088440; (TS13, immunohistochemistry) PMID:8088440
- Neurl1a: (TS15, RNA in situ) PMID:11585928
- Nfatc4: (TS15, RNA in situ) PMID:24146773; (TS17, RNA in situ) PMID:24146773; 1 more
- Nfil3: (TS17, RNA in situ) PMID:24146773; (TS19, RNA in situ) PMID:24146773; 1 more
- Nhlh2: (TS15, RNA in situ) PMID:24146773; (TS19, RNA in situ) PMID:24146773; 1 more
- Nkd1: (TS17, RNA in situ) PMID:15511637
- Nkd2: (TS15, RNA in situ) PMID:17362910; (TS17, RNA in situ) PMID:17362910
- Nkx3-1: (TS20, knock-in reporter) PMID:12204261; (TS13, RNA in situ) PMID:10415359; 5 more
- Nkx3-2 (NK3 homeobox 2): (TS13, RNA in situ) PMID:9256352; (TS19, RNA in situ) PMID:9256352; 6 more
- Nnat: (TS15, RNA in situ) PMID:7556909; (TS17, RNA in situ) PMID:7556909; 1 more
- Nog: (TS17, RNA in situ) PMID:19393343; (TS15, RNA in situ) PMID:19393343; 2 more
- Nop2: (TS15, RNA in situ) PMID:24146773; (TS17, RNA in situ) PMID:24146773; 1 more
- Notch1: (TS14, RNA in situ) PMID:17685488; (TS12, RNA in situ) PMID:8645602; 8 more
- Notch2: (TS14, RNA in situ) PMID:8645602; (TS12, RNA in situ) PMID:8645602; 5 more
- Notch3: (TS17, RNA in situ) PMID:8645602; (TS12, RNA in situ) PMID:8645602; 1 more
- Nr1h4: (TS15, RNA in situ) PMID:24146773
- Nr2f2: (TS15, RNA in situ) PMID:24146773; (TS17, RNA in situ) PMID:24702954; 2 more
- Nrg1: (TS19, RNA in situ) PMID:17960183; (TS18, RNA in situ) PMID:17960183
- Nrg4: (TS18, RNA in situ) PMID:17960183; (TS19, RNA in situ) PMID:17960183
- Nrp2: (TS15, RNA in situ) PMID:9331348; (TS12, RNA in situ) PMID:17443771
- Nsmce3: (TS19, RNA in situ) PMID:24146773
- Nsun2: (TS15, RNA in situ) PMID:23816522; (TS17, RNA in situ) PMID:23816522; 1 more
- Nsun3: (TS17, RNA in situ) PMID:23816522; (TS15, RNA in situ) PMID:23816522; 1 more
- Nsun4: (TS17, RNA in situ) PMID:23816522; (TS13, RNA in situ) PMID:23816522
- Nsun6: (TS15, RNA in situ) PMID:23816522; (TS13, RNA in situ) PMID:23816522
- Nsun7: (TS15, RNA in situ) PMID:23816522; (TS13, RNA in situ) PMID:23816522
- Ntn1: (TS15, RNA in situ) PMID:8978605; (TS14, RNA in situ) PMID:16712836; 3 more
- Nup133: (TS15, knock-in reporter) PMID:18539113
- Onecut1: (TS17, RNA in situ) PMID:24146773; (TS19, RNA in situ) PMID:24146773
- Or52e19b: (TS15, immunohistochemistry) PMID:26116001
- Osr1: (TS12, RNA in situ) PMID:15196959; (TS15, knock-in reporter) PMID:16223478; 4 more
- Otud6b: (TS20, knock-in reporter) PMID:28343629
- Pakap: (TS15, RT-PCR) PMID:24038871
- Palld: (TS13, RNA in situ) PMID:18924229; (TS15, RNA in situ) PMID:18924229; 2 more
- Pam16: (TS20, immunohistochemistry) PMID:12704206
- Pappa: (TS19, RNA in situ) PMID:14973274; (TS15, RNA in situ) PMID:14973274; 1 more
- Parm1 (prostate androgen-regulated mucin-like protein 1): (TS13, RNA in situ) PMID:22008794; (TS15, RNA in situ) PMID:22766399; 4 more
- Patz1: (TS13, RNA in situ) PMID:22886576
- Pax1: (TS15, RNA in situ) PMID:9256352; (TS15, RNA in situ) PMID:18691704; 19 more
- Pax3: (TS18, immunohistochemistry) PMID:18666806; (TS16, RNA in situ) PMID:9808779; 27 more
- Pax7: (TS17, RNA in situ) PMID:1982921; (TS15, immunohistochemistry) PMID:18367555; 5 more
- Pax9: (TS19, RNA in situ) PMID:18691704; (TS19, RNA in situ) PMID:24146773; 7 more
- Pbx1: (TS15, western) PMID:25329411
- Pbx2: (TS15, RNA in situ) PMID:24146773; (TS19, RNA in situ) PMID:24146773; 1 more
- Pcdh8: (TS17, immunohistochemistry) PMID:28087631
- Pclaf: (TS13, RNA in situ) PMID:16815099; (TS17, RNA in situ) PMID:16815099; 1 more
- Pcna: (TS22, immunohistochemistry) PMID:33732701
- Pcsk5: (TS15, RNA in situ) PMID:16354705; (TS13, RNA in situ) PMID:8698813; 5 more
- Pcsk6 (proprotein convertase subtilisin/kexin type 6): (TS13, RNA in situ) PMID:9291583
- Pde4d: (TS19, RNA in situ) PMID:24220334
- Pdgfa: (TS15, knock-in reporter) PMID:25166724
- Pdgfra: (TS13, immunohistochemistry) PMID:9199674; (TS13, immunohistochemistry) PMID:14699583; 7 more
- Pdlim1: (TS17, RNA in situ) PMID:24146773; (TS19, RNA in situ) PMID:24146773
- Pdlim3: (TS17, RNA in situ) PMID:26238476
- Pdlim4: (TS19, RNA in situ) PMID:24146773; (TS17, RNA in situ) PMID:24146773; 1 more
- Pdlim7: (TS17, knock-in reporter) PMID:24278323; (TS15, knock-in reporter) PMID:24278323; 1 more
- Pecam1: (TS17, immunohistochemistry) PMID:18508041; (TS19, immunohistochemistry) PMID:19776009; 1 more
- Peg3 (paternally expressed 3): (TS15, RNA in situ) PMID:8563758; (TS15, RNA in situ) PMID:24146773; 4 more
- Pfn1: (TS17, knock-in reporter) PMID:17049405
- Pgap2: (TS15, knock-in reporter) PMID:31232685; (TS17, knock-in reporter) PMID:31232685
- Pgm1: (TS17, RNA in situ)
- Phf12: (TS17, RNA in situ) PMID:24146773; (TS19, RNA in situ) PMID:24146773; 1 more
- Phf5a: (TS19, RNA in situ) PMID:24146773; (TS17, RNA in situ) PMID:24146773; 1 more
- Pimreg: (TS15, RNA in situ) PMID:19383357
- Pitrm1: (TS15, RNA in situ) PMID:19877269
- Pitx2: (TS15, knock-in reporter) PMID:17166778; (TS19, knock-in reporter) PMID:17166778; 3 more
- Pitx3: (TS19, RNA in situ) PMID:24146773; (TS17, RNA in situ) PMID:24146773
- Pkd2: (TS16, immunohistochemistry) PMID:10409293
- Pkdcc: (TS17, RNA in situ) PMID:26238476
- Pkn1: (TS19, knock-in reporter) PMID:28875501
- Pknox2 (Pbx/knotted 1 homeobox 2): (TS17, RNA in situ) PMID:24146773; (TS19, RNA in situ) PMID:24146773; 2 more
- Plag1: (TS17, RNA in situ) PMID:16193498; (TS15, RNA in situ) PMID:16193498
- Plagl1: (TS17, RNA in situ) PMID:16193498; (TS17, RNA in situ) PMID:11578877; 3 more
- Plagl2: (TS17, RNA in situ) PMID:16193498; (TS15, RNA in situ) PMID:16193498
- Plod1: (TS15, RNA in situ) PMID:16996725; (TS13, RNA in situ) PMID:16996725
- Plod2: (TS15, RNA in situ) PMID:16996725; (TS13, RNA in situ) PMID:16996725
- Plod3: (TS13, RNA in situ) PMID:16996725; (TS15, RNA in situ) PMID:16996725
- Plpp3: (TS13, knock-in reporter) PMID:19123136; (TS14, RNA in situ) PMID:19123136; 1 more
- Plppr1 (phospholipid phosphatase related 1): (TS17, RNA in situ) PMID:26238476
- Plppr2: (TS17, RNA in situ) PMID:26238476
- Polr2e: (TS15, RNA in situ) PMID:24146773; (TS17, RNA in situ) PMID:24146773
- Pomt1 (protein-O-mannosyltransferase 1): (TS13, RNA in situ) PMID:15383666; (TS17, RNA in situ) PMID:15383666
- Pomt2: (TS17, RNA in situ) PMID:18490429
- Pou2f2: (TS19, RNA in situ) PMID:24146773
- Pou3f4: (TS19, RNA in situ) PMID:24146773
- Pou4f2: (TS15, RNA in situ) PMID:24146773; (TS17, RNA in situ) PMID:24146773; 1 more
- Pou5f1: (TS13, immunohistochemistry) PMID:18213575
- Pphln1: (TS19, knock-in reporter) PMID:19621438
- Ppm1g: (TS17, knock-in reporter) PMID:23723158; (TS15, knock-in reporter) PMID:23723158
- Ppp1r1a: (TS13, RNA in situ) PMID:18973680
- Ppp1r35: (TS13, knock-in reporter) PMID:32628936; (TS15, knock-in reporter) PMID:32628936
- Ppt1 (palmitoyl-protein thioesterase 1): (TS12, RNA in situ) PMID:10611498
- Prdm1: (TS17, RNA in situ) PMID:24146773; (TS17, RNA in situ) PMID:26238476; 1 more
- Prdm10 (PR domain containing 10): (TS21, immunohistochemistry) PMID:20132732
- Prdm12 (PR domain containing 12): (TS15, immunohistochemistry) PMID:32000999
- Prdm16: (TS15, RNA in situ) PMID:19853285
- Prdm9: (TS17, immunohistochemistry) PMID:32000999; (TS15, immunohistochemistry) PMID:32000999
- Prickle1: (TS17, RNA in situ) PMID:14516664
- Prkag2: (TS13, RNA in situ) PMID:22683324
- Prkcd: (TS15, immunohistochemistry) PMID:23305608
- Prkce: (TS15, immunohistochemistry) PMID:23639204
- Prkcz: (TS13, immunohistochemistry) PMID:42281473
- Prmt5: (TS15, western) PMID:25329411
- Prrx1: (TS17, RNA in situ) PMID:24146773; (TS14, RNA in situ) PMID:7577675; 2 more
- Prrx2 (paired related homeobox 2): (TS13, RNA in situ) PMID:1680375; (TS14, RNA in situ) PMID:1680375; 1 more
- Psen1: (TS15, RNA in situ) PMID:9153393
- Ptch1: (TS19, RNA in situ) PMID:8647801; (TS13, RNA in situ) PMID:8595881; 6 more
- Pten: (TS12, immunohistochemistry) PMID:9990064; (TS16, immunohistochemistry) PMID:9990064
- Ptk7: (TS12, RNA in situ) PMID:20704721
- Ptma: (TS17, RNA in situ) PMID:7851522; (TS15, RNA in situ) PMID:7851522
- Ptp4a1: (TS17, RNA in situ) PMID:10194868; (TS20, RNA in situ) PMID:10194868
- Ptpn12: (TS14, RNA in situ) PMID:17070019
- Ptpn23: (TS15, knock-in reporter) PMID:19378249
- Ptprd: (TS13, RNA in situ) PMID:18973680
- Ptprg: (TS17, knock-in reporter) PMID:16782895
- Pxdn: (TS17, RNA in situ) PMID:18848646
- Rab23: (TS17, RNA in situ) PMID:11449277
- Ralgps2: (TS17, RNA in situ) PMID:26238476
- Ramp2: (TS17, RNA in situ) PMID:26238476
- Rapgef5: (TS15, RNA in situ) PMID:31163262
- Rapsn: (TS17, RNA in situ) PMID:18252226; (TS19, RNA in situ) PMID:18252226; 1 more
- Rara: (TS19, RNA in situ) PMID:10842077
- Rarb: (TS16, RNA in situ) PMID:22387209; (TS20, immunohistochemistry) PMID:22387209; 1 more
- Rb1: (TS17, RNA in situ) PMID:9150384; (TS19, RNA in situ) PMID:9150384; 1 more
- Rbm24: (TS19, RNA in situ) PMID:25313962; (TS15, RNA in situ) PMID:25313962
- Rbp7 (retinol binding protein 7, cellular): (TS16, RNA in situ) PMID:11022035
- Rbpj: (TS13, RNA in situ) PMID:7588063
- Rdh10: (TS13, RNA in situ) PMID:17849458; (TS13, RNA in situ) PMID:17473173; 3 more
- Reln: (TS20, RNA in situ) PMID:9337136; (TS13, RNA in situ) PMID:17045962; 2 more
- Rest: (TS13, RNA in situ) PMID:10734093
- Rev3l: (TS13, RNA in situ) PMID:11260255
- Rhoa: (TS15, immunohistochemistry) PMID:24038871
- Rian: (TS20, RNA in situ) PMID:19194500; (TS15, RNA in situ) PMID:19194500; 1 more
- Ripply1: (TS15, RNA in situ) PMID:20346937
- Rnu11: (TS15, RNA in situ) PMID:25492806; (TS20, RNA in situ) PMID:25492806; 1 more
- Rnu12: (TS15, RNA in situ) PMID:25492806; (TS17, RNA in situ) PMID:25492806; 1 more
- Rnu4atac: (TS20, RNA in situ) PMID:25492806; (TS17, RNA in situ) PMID:25492806; 1 more
- Robo1: (TS14, RNA in situ) PMID:20941780
- Rock2: (TS19, knock-in reporter) PMID:17606625
- Ror2: (TS22, RNA in situ) PMID:19785987; (TS19, RNA in situ) PMID:19785987; 4 more
- Rpl10: (TS15, immunohistochemistry) PMID:10234813
- Rps6ka3: (TS17, RNA in situ) PMID:12711546; (TS15, RNA in situ) PMID:12711546
- Rspo3: (TS17, RNA in situ) PMID:16963017; (TS17, RNA in situ) PMID:26238476; 2 more
- Rttn: (TS13, knock-in reporter) PMID:11900971; (TS15, knock-in reporter) PMID:11900971
- Runx1: (TS17, RNA in situ) PMID:7647375
- Runx3: (TS17, RNA in situ) PMID:26238476
- Ruvbl1: (TS17, RNA in situ) PMID:24146773; (TS15, RNA in situ) PMID:24146773; 1 more
- Ruvbl2: (TS19, RNA in situ) PMID:24146773; (TS17, RNA in situ) PMID:24146773; 1 more
- Rwdd2b: (TS15, RNA in situ) PMID:10729227
- Rxfp3: (TS17, RNA in situ) PMID:15351514
- Ryr2: (TS17, RNA in situ) PMID:9986730
- S100a4: (TS15, RT-PCR) PMID:24038871
- S1pr2: (TS20, RNA in situ) PMID:18924241
- S1pr3 (sphingosine-1-phosphate receptor 3): (TS20, RNA in situ) PMID:18924241; (TS13, RNA in situ) PMID:18924241; 2 more
- Sall3: (TS19, RNA in situ) PMID:24146773
- Sall4: (TS20, knock-in reporter) PMID:30401915; (TS17, RNA in situ) PMID:30401915; 5 more
- Sap30: (TS17, RNA in situ) PMID:26238476
- Scrib: (TS13, RNA in situ) PMID:12499390
- Scube1: (TS17, RNA in situ) PMID:26238476; (TS14, RNA in situ) PMID:11087664
- Scx: (TS19, RNA in situ) PMID:17477400; (TS19, RNA in situ) PMID:24146773; 1 more
- Sdc4 (syndecan 4): (TS15, RT-PCR) PMID:24038871
- Sdk2: (TS17, RNA in situ) PMID:26238476
- Selenon: (TS15, RNA in situ) PMID:19698141; (TS13, RNA in situ) PMID:19698141
- Selenop: (TS13, RNA in situ) PMID:22008794; (TS12, RNA in situ) PMID:22008794
- Sema3a: (TS15, knock-in reporter) PMID:9331345; (TS17, knock-in reporter) PMID:9331345
- Septin9: (TS12, RNA in situ) PMID:12039034; (TS14, RNA in situ) PMID:12039034
- Sfrp2: (TS17, RNA in situ) PMID:9853965; (TS17, RNA in situ) PMID:26238476
- Shisa2: (TS12, RNA in situ) PMID:17481602; (TS15, RNA in situ) PMID:17481602; 2 more
- Shisa3 (shisa family member 3): (TS16, RNA in situ) PMID:17481602
- Sim1: (TS15, RNA in situ) PMID:8812055; (TS15, RNA in situ) PMID:14602680; 1 more
- Sin3a: (TS13, RNA in situ) PMID:10734093
- Sinhcaf: (TS15, RNA in situ) PMID:30070635
- Six1: (TS15, knock-in reporter) PMID:12834866; (TS19, RNA in situ) PMID:24146773; 10 more
- Six2: (TS20, immunohistochemistry) PMID:9551859
- Slain1: (TS14, RNA in situ) PMID:16546155
- Slc19a1: (TS19, RNA in situ) PMID:12887734; (TS15, immunohistochemistry) PMID:12887734; 4 more
- Slc31a1 (solute carrier family 31, member 1): (TS22, RNA in situ) PMID:11391004
- Slit1: (TS17, RNA in situ) PMID:10433822
- Slit2: (TS14, RNA in situ) PMID:20941780; (TS19, RNA in situ) PMID:10433822
- Slit3: (TS20, RNA in situ) PMID:10349621; (TS14, RNA in situ) PMID:20941780; 2 more
- Slk: (TS20, knock-in reporter) PMID:24868594
- Sln: (TS17, RNA in situ) PMID:22411552; (TS15, RNA in situ) PMID:22411552
- Smad1: (TS19, western) PMID:22819676; (TS17, immunohistochemistry) PMID:22819676
- Smad2: (TS13, immunohistochemistry) PMID:12799085
- Smad5: (TS17, immunohistochemistry) PMID:22819676; (TS17, RNA in situ) PMID:10079220; 1 more
- Smad9: (TS19, western) PMID:22819676; (TS17, immunohistochemistry) PMID:22819676
- Smarca4 (SWI/SNF related, matrix associated, actin dependent regulator of chromatin, subfamily a, member 4): (TS15, western) PMID:25329411; (TS17, RNA in situ) PMID:24146773; 2 more
- Smarce1 (SWI/SNF related BAF chromatin remodeling complex subunit E1): (TS19, RNA in situ) PMID:24146773; (TS15, RNA in situ) PMID:24146773; 1 more
- Smc1a: (TS15, immunohistochemistry) PMID:31127120
- Smn1: (TS13, immunohistochemistry) PMID:19642194
- Smoc1: (TS15, RNA in situ) PMID:21750680; (TS15, RNA in situ) PMID:21194678; 2 more
- Smoc2: (TS20, RNA in situ) PMID:17989364
- Smyd1: (TS15, RNA in situ) PMID:24146773; (TS17, RNA in situ) PMID:24146773; 1 more
- Snai1 (snail family zinc finger 1): (TS13, RNA in situ) PMID:11703922; (TS13, RNA in situ) PMID:1295727
- Sned1: (TS19, knock-in reporter) PMID:33012048; (TS21, knock-in reporter) PMID:33012048
- Snx3: (TS17, RNA in situ) PMID:20817026; (TS15, RNA in situ) PMID:20817026
- Sorcs2: (TS19, RNA in situ) PMID:11165493
- Sorl1: (TS15, RNA in situ) PMID:9510025; (TS17, RNA in situ) PMID:9510025
- Sort1: (TS15, RNA in situ) PMID:10064893
- Sox10: (TS15, RNA in situ) PMID:15162501; (TS15, RNA in situ) PMID:9760192
- Sox11 (SRY (sex determining region Y)-box 11): (TS19, RNA in situ) PMID:9632656; (TS19, RNA in situ) PMID:9337129; 10 more
- Sox12: (TS13, RNA in situ) PMID:20596238
- Sox4: (TS13, RNA in situ) PMID:20596238
- Sox8: (TS15, knock-in reporter) PMID:11564878
- Sox9: (TS21, RNA in situ) PMID:9119111; (TS19, RNA in situ) PMID:9119111; 11 more
- Sp5: (TS13, RNA in situ) PMID:11071760; (TS18, RNA in situ) PMID:11071760; 2 more
- Sparc (secreted acidic cysteine rich glycoprotein): (TS15, RNA in situ) PMID:9732554
- Sparcl1: (TS15, RNA in situ) PMID:9732554; (TS16, RNA in situ) PMID:9732554; 1 more
- Spata6: (TS17, RNA in situ) PMID:12771232; (TS15, RNA in situ) PMID:12771232
- Spred2: (TS19, knock-in reporter) PMID:20882678; (TS13, RNA in situ) PMID:20882678
- Spry4: (TS15, RNA in situ) PMID:29964027; (TS14, knock-in reporter) PMID:29964027; 6 more
- Srsf10: (TS15, RNA in situ) PMID:24146773; (TS17, RNA in situ) PMID:24146773; 1 more
- Stac3 (SH3 and cysteine rich domain 3): (TS19, knock-in reporter) PMID:23818578; (TS21, knock-in reporter) PMID:23626854; 2 more
- Stra6: (TS13, RNA in situ) PMID:9203140
- Strap: (TS19, RNA in situ) PMID:24146773; (TS15, RNA in situ) PMID:24146773; 1 more
- Styxl2 (serine/threonine/tyrosine interacting like 2): (TS15, RNA in situ) PMID:38829202; (TS17, RNA in situ) PMID:38829202
- Sufu (SUFU negative regulator of hedgehog signaling): (TS13, RNA in situ) PMID:11557033; (TS15, RNA in situ) PMID:11557033
- Sulf1: (TS15, RNA in situ) PMID:17593974; (TS15, RNA in situ) PMID:18213582; 4 more
- Sulf2: (TS15, RNA in situ) PMID:18213582; (TS17, knock-in reporter) PMID:17593974; 3 more
- Suv39h1: (TS20, RNA in situ) PMID:10202156
- Tagln: (TS15, RNA in situ) PMID:12761855; (TS16, knock-in reporter) PMID:20428474; 1 more
- Tagln2: (TS15, RNA in situ) PMID:12049783
- Tardbp: (TS15, knock-in reporter) PMID:20040602
- Tbx1: (TS15, RNA in situ) PMID:20463296; (TS15, RNA in situ) PMID:7920656; 1 more
- Tbx15: (TS17, RT-PCR) PMID:20129917
- Tbx18: (TS17, RNA in situ) PMID:17584735; (TS17, RNA in situ) PMID:14745966; 10 more
- Tbx2: (TS17, RNA in situ) PMID:24146773; (TS19, RNA in situ) PMID:24146773; 3 more
- Tbx22: (TS15, RNA in situ) PMID:12412015
- Tbx3: (TS17, RNA in situ) PMID:24146773; (TS15, RNA in situ) PMID:24146773; 1 more
- Tbx4: (TS17, RT-PCR) PMID:20129917
- Tbx5: (TS17, RT-PCR) PMID:20129917
- Tbx6: (TS17, RT-PCR) PMID:20129917
- Tcf15: (TS13, RNA in situ) PMID:15937931; (TS13, RNA in situ) PMID:19103755; 12 more
- Tcf7: (TS17, RNA in situ) PMID:24146773; (TS19, RNA in situ) PMID:24146773; 1 more
- Tcof1: (TS17, RNA in situ) PMID:24788519; (TS14, RNA in situ) PMID:9158147
- Tctn1: (TS15, knock-in reporter) PMID:16357211
- Tead2: (TS17, RNA in situ) PMID:24146773; (TS15, RNA in situ) PMID:24146773; 1 more
- Tek: (TS13, RNA in situ) PMID:1630810
- Tenm4: (TS13, RNA in situ) PMID:12915301
- Tes: (TS13, knock-in reporter) PMID:17937400; (TS18, knock-in reporter) PMID:17937400; 2 more
- Tgfb1: (TS19, immunohistochemistry) PMID:3320058; (TS20, immunohistochemistry) PMID:9724050; 1 more
- Tgfb2: (TS12, RNA in situ) PMID:7687212
- Tgif1: (TS15, RNA in situ) PMID:16284942
- Tle3: (TS16, RNA in situ) PMID:8989517; (TS15, RNA in situ) PMID:8645603; 2 more
- Tle4: (TS14, RNA in situ) PMID:9152013
- Tle5 (TLE family member 5, transcriptional modulator): (TS17, RNA in situ) PMID:24146773; (TS19, RNA in situ) PMID:24146773; 1 more
- Tmcc3: (TS22, RNA in situ) PMID:27697108
- Tmed2 (transmembrane p24 trafficking protein 2): (TS14, RNA in situ) PMID:20178780; (TS13, RNA in situ) PMID:20178780
- Tmeff1: (TS13, RNA in situ) PMID:11025219
- Tmem132c: (TS13, RNA in situ) PMID:35690356; (TS15, RNA in situ) PMID:35690356
- Tmod1: (TS22, knock-in reporter) PMID:25721257; (TS17, immunohistochemistry) PMID:14657235; 3 more
- Tmsb4x: (TS15, RNA in situ) PMID:7739809
- Tnfaip2: (TS15, RNA in situ) PMID:8106408
- Tnnt2: (TS17, RNA in situ) PMID:11331973; (TS20, RNA in situ) PMID:11331973; 1 more
- Trim71: (TS20, knock-in reporter) PMID:25883935; (TS17, knock-in reporter) PMID:25883935; 1 more
- Trp53: (TS17, RNA in situ) PMID:24788519
- Tsc22d1 (TSC22 domain family, member 1): (TS17, RNA in situ) PMID:24146773; (TS15, RNA in situ) PMID:24146773; 2 more
- Tshz1: (TS17, RNA in situ) PMID:17586487; (TS17, RNA in situ) PMID:24146773; 1 more
- Ttc21b: (TS13, RNA in situ) PMID:19732765
- Ttn: (TS19, RNA in situ) PMID:8604138; (TS15, RNA in situ) PMID:8604138; 4 more
- Twist1: (TS15, RNA in situ) PMID:12925589; (TS15, RNA in situ) PMID:8812055; 17 more
- Twist2: (TS19, RNA in situ) PMID:7589808
- Uchl3: (TS13, RNA in situ) PMID:10713173; (TS17, RNA in situ) PMID:10713173
- Umps: (TS17, RNA in situ) PMID:22692683
- Unc45b: (TS15, RNA in situ) PMID:25336743
- Uncx (UNC homeobox): (TS16, RNA in situ) PMID:17490632; (TS16, RNA in situ) PMID:21111815; 57 more
- Vcan: (TS19, RNA in situ) PMID:9486530; (TS20, RNA in situ) PMID:9486530; 3 more
- Vegfa: (TS19, RNA in situ) PMID:8573716; (TS17, RNA in situ) PMID:10704390
- Vegfb: (TS13, RNA in situ) PMID:10340753
- Vgll2: (TS17, RNA in situ) PMID:14516696; (TS17, RNA in situ) PMID:19118645; 4 more
- Vgll3: (TS19, RNA in situ) PMID:19118645; (TS17, RNA in situ) PMID:19118645; 1 more
- Vtn (vitronectin): (TS13, RNA in situ) PMID:22008794; (TS14, RNA in situ) PMID:22008794
- Vwa2: (TS17, immunohistochemistry) PMID:14506275
- Wbp11: (TS15, immunohistochemistry) PMID:33276377
- Wfdc1: (TS15, RNA in situ) PMID:39947419; (TS19, RNA in situ) PMID:39947419; 1 more
- Wif1: (TS17, RNA in situ) PMID:19185060; (TS12, RNA in situ) PMID:22008794; 2 more
- Wnt11: (TS15, RNA in situ) PMID:7547479; (TS13, RNA in situ) PMID:7547479
- Wnt16 (WNT family member 16): (TS17, RNA in situ) PMID:19185060; (TS15, RNA in situ) PMID:19185060
- Wnt5a: (TS12, RNA in situ) PMID:7915533
- Wnt7a: (TS19, RNA in situ) PMID:33568816
- Wtip: (TS17, RNA in situ) PMID:19785987; (TS19, RNA in situ) PMID:19785987; 2 more
- Wwtr1: (TS17, RNA in situ) PMID:24146773; (TS19, RNA in situ) PMID:24146773; 1 more
- Ybx1: (TS17, RNA in situ) PMID:24788519; (TS17, RNA in situ) PMID:24146773; 2 more
- Ybx3: (TS15, RNA in situ) PMID:24146773; (TS17, RNA in situ) PMID:24146773; 1 more
- Ywhaz: (TS17, RNA in situ) PMID:24788519
- Yy1: (TS20, RNA in situ) PMID:10490658; (TS15, RNA in situ) PMID:10490658; 1 more
- Zbtb18: (TS19, RNA in situ) PMID:24146773; (TS15, RNA in situ) PMID:24146773; 1 more
- Zeb1: (TS15, RNA in situ) PMID:9389660; (TS13, knock-in reporter) PMID:16598713; 1 more
- Zfp219: (TS19, RNA in situ) PMID:24146773
- Zfp423: (TS13, RNA in situ) PMID:15048087
- Zfp462: (TS17, RNA in situ) PMID:17207666
- Zfp62: (TS18, RNA in situ) PMID:8808410; (TS15, RNA in situ) PMID:8808410; 1 more
- Zfp64: (TS18, RNA in situ) PMID:18430783
- Zfp704: (TS19, RNA in situ) PMID:17693064; (TS15, knock-in reporter) PMID:17693064; 4 more
- Zic1: (TS15, RNA in situ) PMID:21211521; (TS15, RNA in situ) PMID:15895369; 1 more
- Zic2: (TS14, RNA in situ) PMID:17490632; (TS12, RNA in situ) PMID:17490632; 3 more
- Zic3: (TS14, RNA in situ) PMID:30297839; (TS14, RNA in situ) PMID:17490632; 8 more
- Zic4: (TS17, RNA in situ) PMID:15895369; (TS15, RNA in situ) PMID:15895369
- Zim1: (TS15, RNA in situ) PMID:10196374
- Zmiz1: (TS17, RNA in situ) PMID:18053775; (TS15, RNA in situ) PMID:18053775

Identifier: EMAPA:31169
Parent terms: part of paraxial mesenchyme
Child terms with annotated genes: head somite (66); trunk somite (613); tail somite (185); dermomyotome (374); myocoele (6); sclerotome (180)
